Structure: mesenchymal cell
Species: Danio rerio
Database: Alliance of Genome Resources curated wild-type expression
Description: A cell that normally gives rise to other cells that are organized as three-dimensional masses, rather than sheets.
Identifier: ZFA:0009081
Synonyms: mesenchymal cells
Parent terms: is a anatomical entity; is a cell
Aspect: zebrafish anatomy

Genes expressed here (14):
- anxa4 (annexin A4): (Larval:Protruding-mouth, RNA in situ) PMID:25176043
- barx1 (BARX homeobox 1): (Hatching:Long-pec, RNA in situ) PMID:42201244
- col10a1a (collagen, type X, alpha 1a): (Juvenile:Days 30-44, RNA in situ) PMID:27829009
- col1a1a (collagen, type I, alpha 1a): (Adult, RNA in situ) PMID:27829009; (Juvenile:Days 30-44, RNA in situ) PMID:27829009
- ddr2a (discoidin domain receptor tyrosine kinase 2a): (Larval:Protruding-mouth, RNA-seq) PMID:42323896; (Larval:Day 5, RNA-seq) PMID:42323896
- dlx2a (distal-less homeobox 2a): (Pharyngula:Prim-5, RNA in situ) PMID:27790787
- fgf10a (fibroblast growth factor 10a): (Hatching:Pec-fin, RNA in situ) PMID:17259985; (Larval:Protruding-mouth, RNA in situ) PMID:17259985; 1 more
- foxq1a (forkhead box Q1a): (Juvenile:Days 30-44, RNA in situ) PMID:27829009
- larp6a (La ribonucleoprotein 6, translational regulator a): (Segmentation:5-9 somites, RNA in situ) PMID:19481601; (Segmentation:10-13 somites, RNA in situ) PMID:19481601
- pitx2 (paired-like homeodomain 2): (Larval:Day 5, RNA in situ) PMID:32555736
- pthlhb (parathyroid hormone-like hormone b): (Larval:Protruding-mouth, RNA in situ) PMID:22761277
- sp7 (Sp7 transcription factor): (Juvenile:Days 30-44, RNA in situ) PMID:27829009
- spon2b (spondin 2b, extracellular matrix protein): (Pharyngula:Prim-15, RNA in situ) PMID:9441663; (Pharyngula:Prim-5, RNA in situ) PMID:9441663
- tcf21 (transcription factor 21): (Hatching:Long-pec, RNA in situ) PMID:21347725; (Hatching:Pec-fin, RNA in situ) PMID:21347725; 3 more
